Organism: Rattus norvegicus
Source: Rat Genome Database disease ontology annotations
Evidence codes: ISO sequence orthology

Genes annotated directly (5):
- Cat (catalase): ISO from CTD PMID:15309392
- Prl (prolactin): ISO from CTD PMID:2554359
- Shank3 (SH3 and multiple ankyrin repeat domains 3): ISO from ClinVar PMID:25741868
- Hras (HRas proto-oncogene, GTPase): ISO PMID:8832771
- Med12 (mediator complex subunit 12): ISO PMID:12216017

Further genes annotated to more specific terms (1):
Cntnap2

Disease: phobic disorder
An anxiety disorder where fear and anxiety are triggered by a specific stimulus or situation.
Identifier: DOID:591
Synonyms: Claustrophobia; claustrophobias; Phobia; phobias; phobic disorders; school phobia
Parent terms: is a anxiety disorder
Child terms with annotated genes: social phobia (1)
